Organism: Homo sapiens
Source: GenCC gene-disease validity submissions

Genes (1):
- CLN3 (CLN3 lysosomal/endosomal transmembrane protein, battenin): supportive (autosomal recessive, Orphanet) PMID:15965709

Disease: juvenile neuronal ceroid lipofuscinosis 3
Identifier: MONDO:0979346
